# P02788 Xanthine and guanine salvage pathway

Organism: Mus musculus
Source: miEAA, miRWalk Pathways mature

microRNAs (4):
mmu-miR-19b-3p mmu-miR-24-3p mmu-miR-301b-3p mmu-miR-324-3p
